Organism: Homo sapiens
Source: Harmonizome dataset Reactome Pathways 2024
Set type: pathway
Association: protein-pathway associations from curated pathways
Measurement: association by literature curation

Genes (38):
ATR, ATRIP, CENPS-CORT, CENPX, DCLRE1A, DCLRE1B, EME1, EME2, ERCC1, ERCC4, FAAP100, FAAP20, FAAP24, FAN1, FANCA, FANCB, FANCC, FANCD2, FANCE, FANCF, FANCG, FANCI, FANCL, FANCM, MUS81,
POLN, RPA1, RPA2, RPA3, RPS27A, SLX1A, SLX4, UBA52, UBB, UBC, UBE2T, USP1, WDR48

Gene set: Fanconi Anemia Pathway
Link: https://reactome.org/PathwayBrowser/#/R-HSA-6783310
